Organism: Xenopus laevis
Source: Alliance of Genome Resources disease annotations
Evidence codes: IEA electronic annotation

Associated genes (2):
- sel1l.S (SEL1L adaptor subunit of SYVN1 ubiquitin ligase S homeolog): implicated via orthology, IEA based on SEL1L (Hsa)
- sel1l.L (SEL1L adaptor subunit of SYVN1 ubiquitin ligase L homeolog): implicated via orthology, IEA based on SEL1L (Hsa)

Disease: progressive ataxia absent speech neurodevelopmental disorder with poor growth and dysmorphic facies
A syndrome characterized by dysmorphic facies, delayed motor development with ataxic or spastic gait, impaired intellectual development with absent speech, and poor overall growth, including microcephaly and short stature,  that has material basis in homozygous mutation in the SEL1L gene on chromosome 14q31.
Identifier: DOID:0070813
Synonyms: NEDGSAF
Parent terms: is a autosomal recessive disease; is a syndrome; is a Facies; is a Ataxia; is a speech disorder
